Factor: SS18 (SS18 subunit of BAF chromatin remodeling complex) (part 4 of 7)
Species: Homo sapiens
Database: GTRD 20.06
Method: at least one ChIP-seq meta-cluster of the factor in the promoter, -1000 to +100 bp from the transcription start site

Bound genes, continued:
ENSG00000277072, ENSG00000277108, ENSG00000277112, ENSG00000277119, ENSG00000277129, ENSG00000277142, ENSG00000277311, ENSG00000277397, ENSG00000277427, ENSG00000277444, ENSG00000277465, ENSG00000277466, ENSG00000277468, ENSG00000277496, ENSG00000277502, ENSG00000277509, ENSG00000277511, ENSG00000277524, ENSG00000277563, ENSG00000277599, ENSG00000277602, ENSG00000277653, ENSG00000277694, ENSG00000277718, ENSG00000277737,
ENSG00000277752, ENSG00000277782, ENSG00000277830, ENSG00000277966, ENSG00000277968, ENSG00000277981, ENSG00000277986, ENSG00000277994, ENSG00000278004, ENSG00000278013, ENSG00000278020, ENSG00000278045, ENSG00000278050, ENSG00000278144, ENSG00000278200, ENSG00000278217, ENSG00000278324, ENSG00000278334, ENSG00000278382, ENSG00000278388, ENSG00000278400, ENSG00000278404, ENSG00000278451, ENSG00000278513, ENSG00000278572,
ENSG00000278592, ENSG00000278643, ENSG00000278819, ENSG00000278860, ENSG00000278863, ENSG00000278872, ENSG00000278891, ENSG00000278905, ENSG00000278914, ENSG00000278922, ENSG00000278928, ENSG00000278941, ENSG00000278952, ENSG00000278953, ENSG00000278957, ENSG00000278966, ENSG00000278973, ENSG00000278977, ENSG00000278982, ENSG00000278995, ENSG00000278997, ENSG00000278999, ENSG00000279004, ENSG00000279010, ENSG00000279015,
ENSG00000279022, ENSG00000279029, ENSG00000279031, ENSG00000279035, ENSG00000279048, ENSG00000279063, ENSG00000279065, ENSG00000279071, ENSG00000279075, ENSG00000279086, ENSG00000279106, ENSG00000279113, ENSG00000279114, ENSG00000279121, ENSG00000279122, ENSG00000279123, ENSG00000279137, ENSG00000279140, ENSG00000279142, ENSG00000279144, ENSG00000279160, ENSG00000279161, ENSG00000279164, ENSG00000279180, ENSG00000279193,
ENSG00000279199, ENSG00000279212, ENSG00000279227, ENSG00000279235, ENSG00000279243, ENSG00000279255, ENSG00000279257, ENSG00000279259, ENSG00000279275, ENSG00000279283, ENSG00000279304, ENSG00000279306, ENSG00000279320, ENSG00000279322, ENSG00000279329, ENSG00000279340, ENSG00000279362, ENSG00000279368, ENSG00000279393, ENSG00000279397, ENSG00000279404, ENSG00000279407, ENSG00000279409, ENSG00000279412, ENSG00000279430,
ENSG00000279431, ENSG00000279441, ENSG00000279446, ENSG00000279450, ENSG00000279469, ENSG00000279476, ENSG00000279480, ENSG00000279489, ENSG00000279526, ENSG00000279539, ENSG00000279576, ENSG00000279579, ENSG00000279584, ENSG00000279586, ENSG00000279590, ENSG00000279591, ENSG00000279601, ENSG00000279604, ENSG00000279605, ENSG00000279613, ENSG00000279620, ENSG00000279631, ENSG00000279641, ENSG00000279656, ENSG00000279673,
ENSG00000279683, ENSG00000279689, ENSG00000279691, ENSG00000279692, ENSG00000279699, ENSG00000279700, ENSG00000279704, ENSG00000279708, ENSG00000279711, ENSG00000279715, ENSG00000279719, ENSG00000279725, ENSG00000279742, ENSG00000279752, ENSG00000279753, ENSG00000279758, ENSG00000279764, ENSG00000279767, ENSG00000279771, ENSG00000279781, ENSG00000279796, ENSG00000279799, ENSG00000279805, ENSG00000279806, ENSG00000279809,
ENSG00000279825, ENSG00000279827, ENSG00000279840, ENSG00000279863, ENSG00000279865, ENSG00000279875, ENSG00000279881, ENSG00000279886, ENSG00000279901, ENSG00000279925, ENSG00000279939, ENSG00000279962, ENSG00000279983, ENSG00000279988, ENSG00000280027, ENSG00000280042, ENSG00000280050, ENSG00000280073, ENSG00000280104, ENSG00000280107, ENSG00000280122, ENSG00000280129, ENSG00000280132, ENSG00000280138, ENSG00000280139,
ENSG00000280152, ENSG00000280154, ENSG00000280155, ENSG00000280160, ENSG00000280178, ENSG00000280182, ENSG00000280186, ENSG00000280187, ENSG00000280194, ENSG00000280198, ENSG00000280215, ENSG00000280217, ENSG00000280233, ENSG00000280240, ENSG00000280252, ENSG00000280265, ENSG00000280277, ENSG00000280287, ENSG00000280295, ENSG00000280302, ENSG00000280303, ENSG00000280304, ENSG00000280311, ENSG00000280320, ENSG00000280326,
ENSG00000280329, ENSG00000280331, ENSG00000280344, ENSG00000280351, ENSG00000280354, ENSG00000280362, ENSG00000280365, ENSG00000280367, ENSG00000280394, ENSG00000280400, ENSG00000280417, ENSG00000280426, ENSG00000280431, ENSG00000280435, ENSG00000280440, ENSG00000280444, ENSG00000280530, ENSG00000280537, ENSG00000280603, ENSG00000280607, ENSG00000280671, ENSG00000280717, ENSG00000280734, ENSG00000280744, ENSG00000280778,
ENSG00000280828, ENSG00000280852, ENSG00000280890, ENSG00000280893, ENSG00000280916, ENSG00000280987, ENSG00000281010, ENSG00000281162, ENSG00000281311, ENSG00000281325, ENSG00000281348, ENSG00000281420, ENSG00000281527, ENSG00000281613, ENSG00000281655, ENSG00000281657, ENSG00000281676, ENSG00000281741, ENSG00000281769, ENSG00000281808, ENSG00000281855, ENSG00000281880, ENSG00000281941, ENSG00000281955, ENSG00000282206,
ENSG00000282300, ENSG00000282306, ENSG00000282358, ENSG00000282501, ENSG00000282527, ENSG00000282668, ENSG00000282682, ENSG00000282827, ENSG00000282836, ENSG00000282840, ENSG00000282870, ENSG00000282897, ENSG00000282988, ENSG00000282995, ENSG00000282996, ENSG00000283010, ENSG00000283023, ENSG00000283064, ENSG00000283101, ENSG00000283143, ENSG00000283151, ENSG00000283155, ENSG00000283156, ENSG00000283189, ENSG00000283196,
ENSG00000283202, ENSG00000283208, ENSG00000283224, ENSG00000283228, ENSG00000283233, ENSG00000283234, ENSG00000283265, ENSG00000283299, ENSG00000283321, ENSG00000283332, ENSG00000283352, ENSG00000283411, ENSG00000283451, ENSG00000283515, ENSG00000283525, ENSG00000283528, ENSG00000283549, ENSG00000283590, ENSG00000283618, ENSG00000283619, ENSG00000283635, ENTPD1-AS1, ENTPD2, ENTPD3, ENTPD3-AS1,
ENTPD4, ENTPD5, ENTPD6, ENTPD7, ENTPD8, ENTR1, ENTREP1, ENTREP2, ENTREP3, ENY2, EOGT, EOLA1, EOLA1-DT, EOLA2, EOLA2-DT, EP300, EP300-AS1, EP400, EP400P1, EPAS1, EPB41L1, EPB41L2, EPB41L3, EPB41L4A, EPB41L4B,
EPB41L5, EPC1, EPC1-AS1, EPC2, EPCAM, EPCIP-AS1, EPG5, EPHA1, EPHA10, EPHA2, EPHA3, EPHA4, EPHA5, EPHA5-AS1, EPHA7, EPHA8, EPHB1, EPHB2, EPHB3, EPHB4, EPHB6, EPHX1, EPHX2, EPHX4, EPIC1,
EPIST, EPM2A, EPM2A-DT, EPM2AIP1, EPN1, EPN2, EPN3, EPOR, EPPK1, EPRS1, EPS15, EPS15L1, EPS8, EPS8L1, EPS8L2, ERAL1, ERAP1, ERAP2, ERBB2, ERBB3, ERBB4, ERBIN, ERC1, ERC2, ERCC1,
ERCC3, ERCC4, ERCC5, ERCC6, ERCC6L, ERCC6L2, ERCC6L2-AS1, EREG, ERF, ERFE, ERG, ERGIC1, ERH, ERI1, ERI2, ERI3, ERICH1, ERICH3-AS1, ERICH6, ERICH6-AS1, ERLEC1, ERLIN1, ERLIN2, ERMAP, ERMARD,
ERMN, ERMP1, ERO1A, ERP44, ERRFI1, ERV3-1, ERVK3-1, ESAM, ESAM-AS1, ESCO1, ESCO2, ESD, ESF1, ESM1, ESPL1, ESPN, ESR2, ESRP1, ESRP2, ESRRA, ESRRB, ESS2, ESYT1, ESYT2, ESYT3,
ETAA1, ETF1, ETFA, ETFBKMT, ETFDH, ETFRF1, ETHE1, ETNK1, ETNK1-DT, ETNK2, ETNPPL, ETS1, ETS1-AS1, ETS2, ETV1, ETV2, ETV3, ETV4, ETV5, ETV6, EVA1A, EVA1A-AS, EVA1B, EVA1C, EVC,
EVC2, EVI2A, EVI2B, EVI5, EVI5L, EVL, EVX1, EVX1-AS, EVX2, EWSAT1, EWSR1, EXD1, EXD2, EXD3, EXO1, EXO5, EXOC1, EXOC2, EXOC3, EXOC3L1, EXOC4, EXOC5, EXOC6, EXOC6B, EXOC7,
EXOC8, EXOG, EXOSC1, EXOSC10, EXOSC2, EXOSC3, EXOSC4, EXOSC5, EXOSC6, EXOSC7, EXOSC8, EXOSC9, EXPH5, EXT1, EXT2, EXTL1, EXTL2, EXTL3, EXTL3-AS1, EYA1, EYA2, EYA3, EYA4, EYS, EZH1,
EZH2, EZR, EZR-AS1, F12, F13A1, F2R, F2RL1, F2RL2, F3, F7, F8, F8A1, FA2H, FAABTP, FAAP100, FAAP20, FABP3, FABP5, FABP5P3, FABP6, FADD, FADS1, FADS2, FADS3, FADS6,
FAF1, FAF2, FAH, FAHD1, FAHD2A, FAIM, FAIM2, FAM107A, FAM107B, FAM110A, FAM110C, FAM111A, FAM111A-DT, FAM114A1, FAM114A2, FAM117A, FAM117B, FAM120A, FAM120AOS, FAM120B, FAM120C, FAM124A, FAM131A, FAM131B, FAM131B-AS2,
FAM131C, FAM133A, FAM133B, FAM133GP, FAM135A, FAM13A, FAM13B, FAM13C, FAM149A, FAM149DP, FAM151B, FAM151B-DT, FAM153CP, FAM156A, FAM157A, FAM161A, FAM161B, FAM162A, FAM163B, FAM167A, FAM167B, FAM168A, FAM168B, FAM169A, FAM169BP,
FAM171A1, FAM171A2, FAM171B, FAM174A, FAM174A-DT, FAM174B, FAM174C, FAM178B, FAM180A, FAM184A, FAM185A, FAM186A, FAM187A, FAM193B, FAM199X, FAM204A, FAM20A, FAM20B, FAM20C, FAM216A, FAM217B, FAM219A, FAM219B, FAM21EP, FAM220A,
FAM221A, FAM221B, FAM222A, FAM222B, FAM227A, FAM227B, FAM228B, FAM229A, FAM229B, FAM234A, FAM237A, FAM240B, FAM240C, FAM241A, FAM241B, FAM32A, FAM3C, FAM43A, FAM43B, FAM47E, FAM47E-STBD1, FAM50A, FAM50B, FAM53B, FAM53B-AS1,
FAM66B, FAM66C, FAM76A, FAM76B, FAM78A, FAM81A, FAM81B, FAM86B1, FAM86B2-DT, FAM86B3P, FAM86C1P, FAM86EP, FAM86GP, FAM86HP, FAM86JP, FAM86KP, FAM87A, FAM87B, FAM89A, FAM89B, FAM8A1, FAM91A1, FAM9B, FAN1, FANCA,
FANCB, FANCD2, FANCE, FANCG, FANCI, FANCL, FANCM, FANK1, FANK1-AS1, FAP, FAR1, FAR2, FAR2-AS1, FAR2P3, FARP1, FARP2, FARS2, FARS2-AS2, FARSB, FAS, FASN, FASTK, FASTKD1, FASTKD2, FASTKD3,
FASTKD4, FASTKD5, FAT1, FAT2, FAT4, FAU, FAUP4, FAXC, FAXDC2, FBF1, FBLIM1, FBLN1, FBLN5, FBLN7, FBN1, FBN1-DT, FBN2, FBN3, FBRS, FBRSL1, FBXL12, FBXL13, FBXL14, FBXL16, FBXL17,
FBXL18, FBXL19, FBXL19-AS1, FBXL2, FBXL20, FBXL3, FBXL4, FBXL5, FBXL6, FBXL7, FBXL8, FBXL9P, FBXO10, FBXO11, FBXO15, FBXO16, FBXO17, FBXO2, FBXO22, FBXO24, FBXO25, FBXO27, FBXO28, FBXO3, FBXO30,
FBXO31, FBXO32, FBXO33, FBXO34, FBXO34-AS1, FBXO36, FBXO38, FBXO39, FBXO4, FBXO41, FBXO42, FBXO43, FBXO44, FBXO45, FBXO46, FBXO48, FBXO5, FBXO6, FBXO7, FBXO9, FBXW2, FBXW5, FBXW7, FBXW8, FBXW9,
FCF1, FCF1P10, FCGR2A, FCGRT, FCHO1, FCHSD1, FCHSD2, FCRLA, FCRLB, FCSK, FDFT1, FDPS, FDPSP9, FDX1, FDX2, FDXACB1, FDXR, FECH, FEM1A, FEM1B, FEN1, FENDRR, FER, FER1L4, FER1L6-AS1,
FERMT2, FERRY3, FEV, FEZ2, FGD1, FGD2, FGD4, FGD5, FGD5-AS1, FGD6, FGF1, FGF11, FGF13, FGF14-AS2, FGF14-IT1, FGF18, FGF19, FGF2, FGF21, FGF22, FGF3, FGF5, FGF7, FGF8, FGF9,
FGFBP2, FGFBP3, FGFR1, FGFR1OP2, FGFR2, FGFR3, FGFR3P6, FGFR4, FGFRL1, FGGY, FGL2, FH, FHAD1, FHAD1-AS1, FHDC1, FHIP1A, FHIP1A-DT, FHIP1B, FHIP2A, FHIP2B, FHIT, FHL1, FHL1P1, FHL2, FHL3,
FHOD1, FHOD3, FIBCD1, FIBP, FICD, FIG4, FIGN, FIGNL1, FIGNL2-DT, FILIP1, FILIP1L, FILNC1, FIP1L1, FIRRE, FIRRM, FIS1, FITM2, FIZ1, FJX1, FKBP10, FKBP11, FKBP14, FKBP15, FKBP1A, FKBP1B,
FKBP2, FKBP3, FKBP4, FKBP5, FKBP7, FKBP8, FKBP9, FKBPL, FKRP, FKTN, FKTN-AS1, FLACC1, FLCN, FLG-AS1, FLI1, FLII, FLJ13224, FLJ20712, FLJ30679, FLJ33534, FLJ38576, FLJ46284, FLNA, FLNB, FLNB-AS1,
FLNC, FLNC-AS1, FLOT1, FLRT2, FLRT2-AS1, FLRT3, FLT1, FLT3, FLT3LG, FLT4, FLVCR1, FLVCR1-DT, FLVCR2, FLYWCH1, FLYWCH2, FMC1, FMC1-LUC7L2, FMN1, FMN2, FMNL1, FMNL2, FMNL3, FMO1, FMO4, FMO5,
FMR1-AS1, FN1, FN3K, FN3KRP, FNBP1, FNBP4, FNDC1, FNDC10, FNDC11, FNDC3A, FNDC3B, FNDC4, FNDC5, FNDC7, FNIP1, FNIP2, FNTA, FNTB, FO704657.1, FOCAD, FOCAD-AS1, FOS, FOSB, FOSL1, FOSL2,
FOXA1, FOXA3, FOXB1, FOXC1, FOXC2, FOXD1, FOXD2, FOXD2-AS1, FOXD3, FOXD3-AS1, FOXF1, FOXF2, FOXI2, FOXJ1, FOXJ2, FOXJ3, FOXK1, FOXK2, FOXL1, FOXM1, FOXN2, FOXN3, FOXN3-AS1, FOXN4, FOXO1,
FOXO3, FOXP1, FOXP1-AS1, FOXP2, FOXP4, FOXP4-AS1, FOXQ1, FOXRED1, FOXRED2, FPGS, FPR1, FPR2, FRA10AC1, FRAS1, FRAT1, FRAT2, FREY1, FRG1, FRG1-DT, FRG1BP, FRG1CP, FRG1HP, FRG1JP, FRK, FRMD1,
FRMD3, FRMD4A, FRMD4B, FRMD5, FRMD6, FRMD6-AS1, FRMD7, FRMD8, FRMPD2, FRRS1, FRS2, FRS3, FRY, FRYL, FSAF1, FSCN1, FSCN2, FSD1, FSD1L, FSD2, FSIP1, FSIP2, FST, FSTL1, FSTL3,
FSTL4, FTCD, FTCDNL1, FTH1, FTLP10, FTMT, FTO, FTSJ3, FTX, FUBP1, FUBP3, FUCA1, FUCA2, FUNDC1, FUNDC2, FUOM, FURIN, FUS, FUT1, FUT3, FUT4, FUT8, FUZ, FXN, FXNP2,
FXR1, FXYD1, FXYD2, FXYD3, FXYD5, FXYD6, FXYD6-AS1, FXYD6-FXYD2, FXYD7, FYN, FYRD1, FYTTD1, FZD1, FZD10, FZD10-AS1, FZD2, FZD4, FZD4-DT, FZD5, FZD6, FZD7, FZD8, FZD9, FZR1, G0S2,
G2E3, G3BP1, G3BP2, G6PC3, G6PD, GAA, GAB1, GAB2, GAB3, GABARAP, GABARAPL1, GABARAPL2, GABBR1, GABBR2, GABPA, GABPB1, GABPB2, GABRA1, GABRA5, GABRB3, GABRD, GABRE, GABRP, GABRQ, GABRR1,
GAD1, GAD2, GADD45A, GADD45B, GADD45G, GADD45GIP1, GAK, GAL3ST1, GALC, GALE, GALK1, GALK2, GALM, GALNS, GALNT1, GALNT10, GALNT11, GALNT12, GALNT14, GALNT15, GALNT16, GALNT17, GALNT18, GALNT2, GALNT4,
GALNT7-DT, GALNT9, GALNTL6, GALT, GAMT, GAN, GANC, GAP43, GAPDH, GAPLINC, GAPVD1, GAR1, GAR1-DT, GAREM1, GAREM2, GARIN5A, GARNL3, GARS1, GART, GAS1, GAS1RR, GAS2, GAS2L1, GAS2L3, GAS5,
GAS6, GAS6-DT, GAS7, GASK1B, GASK1B-AS1, GATA2, GATA3, GATA3-AS1, GATA4, GATA5, GATA6, GATA6-AS1, GATAD1, GATAD2A, GATAD2B, GATB, GATC, GATD1, GATD1-DT, GATM, GBA1, GBA1LP, GBE1, GBF1, GBGT1,
GBP2, GBP3, GBP5, GBX1, GBX2, GBX2-AS1, GCA, GCAT, GCAWKR, GCC1, GCC2, GCC2-AS1, GCDH, GCFC2, GCGR, GCH1, GCHFR, GCLC, GCLM, GCM2, GCN1, GCNT1, GCNT2, GCNT2P1, GCNT3,
GCOM1, GDAP1, GDAP2, GDE1, GDF11, GDF15, GDF5, GDF6, GDF7, GDI1, GDI2, GDNF, GDPD1, GDPD3, GDPD4, GDPD5, GDPGP1, GEM, GEMIN2, GEMIN4, GEMIN5, GEMIN6, GEMIN7, GEMIN8, GEN1,
GET3, GET4, GFAP, GFER, GFI1, GFI1B, GFM1, GFM2, GFOD1, GFOD3P, GFPT1, GFPT2, GFRA1, GFRA2, GFRA3, GFUS, GFY, GGA1, GGA2, GGA3, GGACT, GGCTP1, GGCX, GGH, GGNBP2,
GGPS1, GGT5, GGT7, GGTA1, GGTLC2, GH1, GHET1, GHR, GHRHR, GHRLOS, GID4, GID8, GIGYF1, GIGYF2, GIHCG, GIN1, GINM1, GINS1, GINS2, GINS3, GINS4, GIPC1, GIPC2, GIPR, GIT1,
GIT2, GJA1, GJA3, GJA5, GJB2, GJC1, GK, GK5, GKAP1, GKN1, GLA, GLB1, GLB1L, GLB1L2, GLCCI1, GLDC, GLDN, GLE1, GLG1, GLI1, GLI2, GLI3, GLI4, GLIDR, GLIPR1,
GLIPR1L1, GLIPR1L2, GLIS1, GLIS2, GLIS2-AS1, GLIS3, GLIS3-AS1, GLMN, GLOD4, GLP2R, GLRA1, GLRX, GLRX2, GLRX3, GLRX3P1, GLRX5, GLS, GLT8D2, GLTP, GLTPD2, GLUD1, GLUD1P2, GLUD1P3, GLUL, GLYATL1,
GLYATL1-AS1, GLYCTK, GLYR1, GM2A, GMCL1, GMDS, GMDS-DT, GMEB2, GMFB, GMFG, GMIP, GMNC, GMNN, GMPPA, GMPR, GMPR2, GNA11, GNA12, GNA13, GNA15-DT, GNAI1, GNAI2, GNAI3, GNAL, GNAO1,
GNAO1-DT, GNAQ, GNAS, GNAS-AS1, GNAT1, GNAT2, GNB1, GNB1-DT, GNB1L, GNB2, GNB4, GNB5, GNE, GNG12, GNG12-AS1, GNG13, GNG5, GNG7, GNG8, GNL1, GNL3, GNL3L, GNPAT, GNPDA1, GNPNAT1,
GNPTAB, GNPTG, GNRHR2, GNS, GOLGA1, GOLGA3, GOLGA4, GOLGA4-AS1, GOLGA5, GOLGA7, GOLGA7B, GOLGA7B-DT, GOLGA8A, GOLGA8B, GOLGB1, GOLIM4, GOLM1, GOLM2, GOLPH3, GON4L, GON7, GORAB, GORAB-AS1, GORASP1, GORASP2,
GOSR1, GOSR2, GOT1, GOT1-DT, GOT2, GPA33, GPAA1, GPALPP1, GPAM, GPANK1, GPAT3, GPAT4, GPATCH11, GPATCH2, GPATCH2L, GPATCH3, GPATCH4, GPBAR1, GPBP1, GPBP1L1, GPC1, GPC1-AS1, GPC2, GPC3, GPC4,
GPC5, GPC6, GPCPD1, GPD1L, GPD2, GPER1, GPHN, GPHRA, GPHRB, GPI, GPKOW, GPLD1, GPM6B, GPN1, GPN2, GPN3, GPNMB, GPR107, GPR108, GPR12, GPR137, GPR137B, GPR137C, GPR146, GPR153,
GPR156, GPR157, GPR158, GPR160, GPR161, GPR162, GPR17, GPR173, GPR176, GPR176-DT, GPR180, GPR183, GPR19, GPR199P, GPR20, GPR27, GPR3, GPR35, GPR37, GPR39, GPR6, GPR78, GPR83, GPR87, GPRASP1,
GPRASP3, GPRC5A, GPRC5B, GPRC5C, GPRC5D-AS1, GPRIN1, GPS1, GPS2, GPSM1, GPSM2, GPSM3, GPT, GPT2, GPX1, GPX4, GPX8, GRAMD1A, GRAMD1B, GRAMD1C, GRAMD2B, GRAMD4, GRAP2, GRASLND, GRB10, GREB1,
GREB1L, GREM1, GREM2, GREP1, GRHL2, GRHL3, GRHPR, GRIA2, GRIA3, GRID1, GRID1-AS2, GRIFIN, GRIK1-AS3, GRIK3, GRIK4, GRIK5, GRIN1, GRIN2A, GRIN2B, GRIN2C, GRIN3B, GRINA, GRIP1, GRIP2, GRK2,
GRK3, GRK3-AS1, GRK4, GRK5, GRK5-AS1, GRK6, GRM1, GRM2, GRM4, GRM8, GRN, GRPEL1, GRPEL2, GRPR, GRSF1, GRWD1, GS1-24F4.2, GSAP, GSC, GSDMC, GSDME, GSE1, GSE1-AS1, GSEC, GSG1,
GSG1L, GSK3A, GSK3B, GSK3B-DT, GSKIP, GSN, GSN-AS1, GSPT1, GSPT2, GSR, GSTA1, GSTA4, GSTA5, GSTCD, GSTK1, GSTM4, GSTM5, GSTO1, GSTO2, GSTO3P, GSTP1, GSX1, GSX2, GTF2A1, GTF2A1-AS1,
GTF2A2, GTF2B, GTF2E1, GTF2E2, GTF2F1, GTF2F2, GTF2H1, GTF2H2C, GTF2H3, GTF2H4, GTF2I, GTF2IP12, GTF2IP4, GTF2IRD1, GTF2IRD1P1, GTF3A, GTF3C1, GTF3C2, GTF3C2-AS2, GTF3C3, GTF3C4, GTF3C5, GTF3C6, GTPBP1, GTPBP2,
GTPBP3, GTPBP4, GTPBP6, GTPBP8, GTSE1-DT, GTSF1, GTSF1L, GUCA2A, GUCD1, GUCY1A1, GUCY1A2, GUCY1B1, GUF1, GUK1, GULP1, GUSB, GUSBP1, GUSBP11, GUSBP2, GUSBP5, GVQW3, GXYLT1, GXYLT2, GYG1, GYG2P2,
GYPE, GYS1, GZF1, H1-1, H1-10, H1-2, H1-3, H1-4, H1-5, H1-9P, H2AC11, H2AC12, H2AC13, H2AC15, H2AC17, H2AC20, H2AC21, H2AC25, H2AC4, H2AC7, H2AC8, H2AJ, H2AX, H2AZ1, H2AZ2,
H2AZ2-DT, H2BC11, H2BC12, H2BC13, H2BC14, H2BC15, H2BC17, H2BC18, H2BC20P, H2BC21, H2BC26, H2BC27P, H2BC3, H2BC4, H2BC5, H2BC6, H2BC7, H2BC8, H2BC9, H2BP5, H3-3A, H3-3B, H3C1, H3C11, H3C12,
H3C13, H3C4, H3C6, H3C7, H3C9P, H3P3, H4C1, H4C11, H4C12, H4C13, H4C16, H4C2, H4C3, H4C4, H4C5, H4C8, H6PD, HACD1, HACD2, HACD4, HACE1, HACL1, HACL2, HADH, HADHA,
HADHB, HAGH, HAGHL, HAGLR, HAND1, HAND2, HAND2-AS1, HAP1, HAPSTR1, HARBI1, HARS1, HARS2, HAS2, HAS2-AS1, HAS3, HASPIN, HAT1, HAUS1, HAUS2, HAUS3, HAUS4, HAUS5, HAUS5-DT, HAUS7, HAUS8,
HAVCR1, HAX1, HBD, HBEGF, HBM, HBP1, HBQ1, HBS1L, HCAR2, HCCS, HCCS-DT, HCFC1, HCFC1R1, HCFC2, HCG15, HCG18, HCG20, HCG22, HCG25, HCG27, HCG9, HCN1, HCN2, HCN3, HCN4,
HCP5, HCRTR1, HCST, HDAC1, HDAC10, HDAC11, HDAC11-AS1, HDAC2, HDAC3, HDAC4, HDAC4-AS1, HDAC5, HDAC7, HDAC8, HDAC9, HDDC2, HDDC3, HDGF, HDGFL2, HDGFL3, HDHD2, HDHD5, HDHD5-AS1, HDIP1, HDLBP,
HEATR1, HEATR3, HEATR5A, HEATR5A-DT, HEATR6, HEBP1, HEBP2, HECA, HECTD1, HECTD2, HECTD3, HECW1, HECW2, HECW2-AS1, HEG1, HELLS, HELQ, HELT, HELZ, HELZ2, HEMK1, HEMK2, HENMT1, HERC1, HERC3,
HERC4, HERC5, HERC6, HERPUD1, HERPUD2, HERPUD2-AS1, HES1, HES2, HES3, HES4, HES5, HES6, HEXA, HEXA-AS1, HEXB, HEXD, HEXIM1, HEXIM2, HEXIM2-AS2, HEY1, HEY2, HEY2-AS1, HEYL, HFM1, HGD,
HGF, HGFAC, HGH1, HGS, HGSNAT, HHAT, HHATL, HHATL-AS1, HHIP, HHIP-AS1, HIBADH, HIBCH, HIC1, HIC2, HID1, HIF1A, HIF1A-AS3, HIF1AN, HIKESHI, HILPDA, HILPDA-AS1, HINFP, HINT1, HINT2, HINT3,
HIP1, HIP1R, HIPK1, HIPK1-AS1, HIPK2, HIPK3, HIRA, HIRIP3, HIST1H3B, HIST1H3C, HIVEP1, HIVEP2, HIVEP3, HJURP, HJV, HK1, HK2, HK2-DT, HK3, HLA-DMA, HLA-DOB, HLA-E, HLA-F-AS1, HLA-G, HLA-L,
HLA-V, HLCS, HLCS-AS1, HLF, HLTF, HLTF-AS1, HLX, HLX-AS1, HM13, HM13-IT1, HMBOX1, HMBS, HMCES, HMCN1, HMCN2, HMG20A, HMG20B, HMGA1, HMGA2, HMGA2-AS1, HMGB1, HMGB1P35, HMGB1P50, HMGB1P7, HMGB2,
HMGB3P31, HMGB4, HMGCL, HMGCLL1, HMGCR, HMGCS1, HMGCS2, HMGN1, HMGN1P33, HMGN2, HMGN3, HMGN4, HMGN5, HMGXB3, HMGXB4, HMOX1, HMOX2, HMX1, HMX2, HMX3, HNF1A-AS1, HNF4G, HNMT, HNRNPA0, HNRNPA1,
HNRNPA2B1, HNRNPA3, HNRNPAB, HNRNPD, HNRNPDL, HNRNPF, HNRNPH1, HNRNPH2, HNRNPH3, HNRNPK, HNRNPL, HNRNPLL, HNRNPM, HNRNPR, HNRNPU, HNRNPUL1, HNRNPUL2, HNRNPUL2-BSCL2, HOATZ, HOMER1, HOMER2, HOMER3, HOOK1, HOOK2, HOOK3,
HOTAIR, HOTAIRM1, HOXA-AS3, HOXA1, HOXA10, HOXA10-AS, HOXA10-HOXA9, HOXA11, HOXA11-AS, HOXA13, HOXA2, HOXA3, HOXA4, HOXA5, HOXA6, HOXA7, HOXA9, HOXB-AS1, HOXB-AS3, HOXB2, HOXB3, HOXB4, HOXB5, HOXB6, HOXB7,
HOXB8, HOXB9, HOXC-AS1, HOXC-AS2, HOXC10, HOXC11, HOXC12, HOXC13, HOXC13-AS, HOXC4, HOXC5, HOXC6, HOXC8, HOXC9, HOXD1, HOXD10, HOXD11, HOXD12, HOXD13, HOXD3, HOXD8, HOXD9, HP1BP3, HPCA, HPCAL1,
HPCAL4, HPD, HPDL, HPF1, HPGDS, HPN, HPRT1, HPS1, HPS3, HPS4, HPS5, HPSE, HPX, HR, HRAS, HRAT17, HRCT1, HRH1, HRH2, HRH3, HRK, HROB, HS1BP3, HS1BP3-IT1, HS3ST2,
HS3ST3A1, HS3ST3B1, HS3ST4, HS6ST1, HSBP1, HSBP1L1, HSD11B1, HSD11B1-AS1, HSD11B1L, HSD11B2, HSD17B1, HSD17B1-AS1, HSD17B11, HSD17B12, HSD17B14, HSD17B3, HSD17B4, HSD17B6, HSD17B7, HSD17B8, HSD3B1, HSD3B7, HSD52, HSDL1, HSDL2,
HSF1, HSF2, HSF2BP, HSP90AA1, HSP90AB1, HSP90B1, HSPA12A, HSPA14, HSPA1A, HSPA1B, HSPA1L, HSPA2, HSPA2-AS1, HSPA4, HSPA4L, HSPA5, HSPA5-DT, HSPA6, HSPA8, HSPA9, HSPB1, HSPB2, HSPB2-C11orf52, HSPB3, HSPB6,
HSPB7, HSPB8, HSPB9, HSPBAP1, HSPBP1, HSPD1, HSPE1, HSPE1-MOB4, HSPG2, HSPH1, HTATIP2, HTATSF1, HTD2, HTR1A, HTR1D, HTR1E, HTR3A, HTR5A, HTR7, HTR7P1, HTRA1, HTRA2, HTT, HUNK, HUPCOS,
HUS1, HUWE1, HYAL2, HYAL3, HYCC1, HYCC2, HYKK, HYLS1, HYPK, IARS1, IARS2, IBA57, IBA57-DT, IBTK, ICA1, ICA1L, ICAM1, ICAM4-AS1, ICAM5, ICE1, ICE2, ICMT, ICMT-DT, ID1, ID2,
ID2-AS1, ID3, ID4, IDE, IDH1, IDH1-AS1, IDH3A, IDH3B, IDI1, IDI2-AS1, IDNK, IDS, IDUA, IER2, IER3, IER3IP1, IER5, IER5L, IFFO1, IFFO2, IFI16, IFI27, IFI30, IFI35, IFI44L,
IFI6, IFIH1, IFIT1, IFIT2, IFIT3, IFIT5, IFITM10, IFITM2, IFITM3, IFNA20P, IFNAR2, IFNGR1, IFNGR2, IFRD1, IFRD2, IFT122, IFT140, IFT172, IFT20, IFT22, IFT25, IFT38, IFT43, IFT46, IFT52,
IFT54, IFT56, IFT57, IFT74, IFT74-AS1, IFT80, IFT81, IFT88, IFTAP, IGBP1, IGDCC3, IGDCC4, IGF1, IGF1R, IGF2, IGF2-AS, IGF2BP1, IGF2BP2, IGF2BP3, IGF2R, IGFBP2, IGFBP3, IGFBP4, IGFBP5, IGFBP6,
IGFBP7, IGFL1P2, IGFL2, IGFL2-AS1, IGFL3, IGFL4, IGFLR1, IGHMBP2, IGHV1-3, IGKV6D-41, IGLV1-51, IGLV2-8, IGLV3-19, IGLV3-21, IGLV3-22, IGLV4-69, IGLVI-68, IGLVVII-41-1, IGSF1, IGSF11, IGSF23, IGSF3, IGSF8, IGSF9, IGSF9B,
IHH, IK, IKBIP, IKBKB, IKBKB-DT, IKBKE, IKBKG, IKZF4, IKZF5, IL10RA, IL10RB, IL11, IL11RA, IL12A, IL12A-AS1, IL12B, IL13, IL13RA1, IL15, IL15RA, IL17B, IL17D, IL17RA, IL17RC, IL17RD,
IL17REL, IL18BP, IL18R1, IL19, IL1A, IL1B, IL1R1, IL1R2, IL1RAP, IL1RN, IL20, IL20RB, IL21-AS1, IL21R, IL21R-AS1, IL23A, IL24, IL26, IL31RA, IL32, IL33, IL33R, IL34, IL3RA, IL40,
IL4I1, IL4R, IL5, IL5RA, IL6, IL6-AS1, IL6R, IL6ST, IL6ST-DT, IL7, IL7R, ILDR2, ILF2, ILF3, ILF3-DT, ILK, ILKAP, ILRUN, ILRUN-AS1, IMMP1L, IMMP2L, IMP3, IMP4, IMPA1, IMPACT,
IMPDH1, IMPDH2, IMPG1, INAFM1, INAVA, INCA1, INF2, ING1, ING2, ING2-DT, ING4, ING5, INHA, INHBA, INHBB, INHBE, INIP, INKA1, INKA2, INKA2-AS1, INMT, INMT-MINDY4, INO80, INO80B, INO80B-WBP1,
INO80C, INO80E, INPP1, INPP4B, INPP5A, INPP5B, INPP5E, INPP5F, INPP5K, INPPL1, INSIG1, INSIG1-DT, INSIG2, INSL6, INSM1, INSR, INSYN1, INSYN2A, INSYN2B, INTS1, INTS10, INTS11, INTS12, INTS13, INTS14,
INTS15, INTS2, INTS3, INTS4, INTS5, INTS6, INTS6-AS1, INTS6L, INTS6L-AS1, INTS7, INTS8, INTS9, INTU, INVS, IP6K2, IP6K3, IPMK, IPO11, IPO13, IPO4, IPO5, IPO7, IPO8, IPO9, IPO9-AS1,
IPPK, IQANK1, IQCB1, IQCC, IQCE, IQCH, IQCH-AS1, IQCK, IQCN, IQGAP1, IQGAP2, IQGAP2-AS1, IQGAP3, IQSEC1, IQSEC2, IQSEC3, IQSEC3P3, IQUB, IRAG1, IRAG1-AS1, IRAK1, IRAK1BP1, IRAK2, IRAK4, IREB2,
IRF1, IRF2, IRF2-DT, IRF2BP1, IRF2BP2, IRF2BPL, IRF3, IRF4, IRF6, IRF7, IRF9, IRGQ, IRS1, IRS4, IRX1, IRX2, IRX3, IRX4, IRX4-DT, IRX5, IRX6, ISCA1, ISCU, ISG15, ISG20,
ISG20L2, ISL2, ISLR, ISLR2, ISM1, ISM2, IST1, ISY1, ISY1-RAB43, ISYNA1, ITCH, ITFG1, ITFG2-AS1, ITGA1, ITGA10, ITGA11, ITGA2, ITGA3, ITGA4, ITGA5, ITGA6, ITGA7, ITGA9, ITGA9-AS1, ITGAE,
ITGAV, ITGAX, ITGB1, ITGB1-DT, ITGB1BP1, ITGB2, ITGB3, ITGB3BP, ITGB4, ITGB5, ITGB8, ITGBL1, ITIH4, ITIH5, ITK, ITM2B, ITM2C, ITPA, ITPK1, ITPKA, ITPKB, ITPKC, ITPR1, ITPR2, ITPR3,
ITPRID2, ITPRIP, ITPRIPL2, ITSN1, ITSN2, IVD, IVNS1ABP, IWS1, IZUMO1, IZUMO4, JADE1, JADE2, JADE3, JAG1, JAG2, JAGN1, JAK1, JAK2, JAK3, JAKMIP1, JAKMIP1-DT, JAKMIP2, JAM2, JAM3, JARID2,
JARID2-AS1, JAZF1, JCAD, JCHAIN, JDP2, JKAMP, JMJD1C, JMJD1C-AS1, JMJD4, JMJD6, JMJD8, JMY, JOSD1, JOSD2, JPH1, JPH2, JPH3, JPT1, JPX, JRK, JRKL, JSRP1, JTB, JTB-DT, JUN,
JUNB, JUND, JUP, KALRN, KANK1, KANK1-AS1, KANK2, KANK3, KANK4, KANSL1, KANSL1-AS1, KANSL3, KANTR, KARS1, KAT14, KAT2A, KAT2B, KAT5, KAT6A, KAT6B, KAT7, KAT8, KATNA1, KATNAL1, KATNAL2,
KATNB1, KATNBL1, KATNBL1P5, KATNIP, KAZALD1, KAZALD1-DT, KAZN, KBTBD11, KBTBD11-AS1, KBTBD11-OT1, KBTBD2, KBTBD3, KBTBD4, KBTBD6, KBTBD6-DT, KBTBD7, KBTBD8, KC877392.1, KCMF1, KCNA1, KCNA3, KCNA6-AS1, KCNAB1, KCNAB2, KCNAB3,
KCNB1, KCNC1, KCNC3, KCNC4, KCNC4-DT, KCND1, KCND3, KCNE1, KCNE4, KCNF1, KCNG1, KCNG3, KCNH1, KCNH2, KCNH3, KCNH4, KCNH6, KCNIP1, KCNIP1-AS1, KCNIP2, KCNIP2-AS1, KCNIP3, KCNJ10, KCNJ11, KCNJ12,
KCNJ15, KCNJ18, KCNJ2, KCNJ2-AS1, KCNJ4, KCNJ5, KCNJ5-AS1, KCNJ6, KCNJ8, KCNK1, KCNK10, KCNK12, KCNK13, KCNK2, KCNK3, KCNK4, KCNK5, KCNK6, KCNK9, KCNMA1, KCNN1, KCNN4, KCNQ1, KCNQ1OT1, KCNQ2,
KCNQ3, KCNQ4, KCNQ5, KCNS2, KCNS3, KCNT1, KCP, KCTD1, KCTD10, KCTD11, KCTD12, KCTD13, KCTD14, KCTD15, KCTD16, KCTD17, KCTD18, KCTD19, KCTD2, KCTD20, KCTD21, KCTD21-AS1, KCTD3, KCTD5, KCTD6,
KCTD7, KCTD8, KCTD9, KDELR1, KDELR2, KDELR3, KDM1A, KDM2A, KDM2B, KDM3A, KDM3B, KDM4A, KDM4B, KDM4C, KDM4D, KDM5A, KDM5B, KDM5C, KDM6A, KDM6B, KDM7A, KDM7A-DT, KDM8, KDSR, KDSR-DT,
KEAP1, KF459542.1, KHDC1, KHDC4, KHDRBS3, KHK, KHNYN, KIAA0040, KIAA0232, KIAA0319, KIAA0319L, KIAA0513, KIAA0586, KIAA0753, KIAA0825, KIAA0930, KIAA1143, KIAA1191, KIAA1217, KIAA1328, KIAA1586, KIAA1614, KIAA1671, KIAA1671-AS1, KIAA2012,
KIAA2013, KICS2, KIDINS220, KIF11, KIF12, KIF13A, KIF13B, KIF15, KIF16B, KIF17, KIF18A, KIF18B, KIF1A, KIF1B, KIF1C, KIF20A, KIF20B, KIF21A, KIF21B, KIF22, KIF23, KIF23-AS1, KIF25, KIF26A, KIF26B,
KIF2A, KIF2C, KIF3A, KIF3B, KIF3C, KIF4A, KIF5A, KIF5C, KIF7, KIF9, KIFAP3, KIFBP, KIFC1, KIFC2, KIFC3, KIN, KIRREL1, KIRREL3, KIT, KITLG, KIZ, KLC1, KLC2, KLC3, KLC4,
KLF10, KLF11, KLF13, KLF14, KLF15, KLF16, KLF17P2, KLF2, KLF2-DT, KLF3, KLF4, KLF5, KLF6, KLF7, KLHDC10, KLHDC2, KLHDC3, KLHDC4, KLHDC7A, KLHDC8A, KLHDC8B, KLHDC9, KLHL11, KLHL12, KLHL14,
KLHL17, KLHL18, KLHL2, KLHL20, KLHL21, KLHL22, KLHL24, KLHL25, KLHL25P1, KLHL26, KLHL27, KLHL28, KLHL29, KLHL33, KLHL36, KLHL38, KLHL4, KLHL41, KLHL42, KLHL5, KLHL6-AS1, KLHL7, KLHL8, KLHL9, KLK1,
KLK10, KLK13, KLK4, KLK5, KLK6, KLKP1, KLLN, KLRC2, KLRD1, KLRG1, KLRK1, KLRK1-AS1, KMO, KMT2A, KMT2B, KMT2C, KMT2D, KMT2E, KMT5A, KMT5B, KMT5C, KNCN, KNDC1, KNL1, KNOP1,
KNSTRN, KNTC1, KPNA1, KPNA2, KPNA4, KPNA5, KPNA6, KPNA7, KPNB1, KPNB1-DT, KPTN, KRABD2, KRABD3, KRAS, KRCC1, KREMEN2, KRI1, KRIT1, KRR1, KRT10, KRT10-AS1, KRT13, KRT15, KRT16, KRT17,
KRT18, KRT18P53, KRT18P65, KRT19, KRT19P2, KRT2, KRT223P, KRT23, KRT24, KRT27, KRT3, KRT34, KRT36, KRT4, KRT42P, KRT5, KRT6A, KRT7, KRT7-AS, KRT75, KRT8, KRT80, KRT86, KRT87P, KRT8P12,
KRT8P41, KRT8P7, KRT8P9, KRTAP1-1, KRTAP1-3, KRTAP1-4, KRTAP10-4, KRTAP10-6, KRTAP10-7, KRTAP12-2, KRTAP2-3, KRTAP2-4, KRTAP2-5P, KRTAP3-1, KRTAP4-1, KRTAP4-11, KRTAP4-12, KRTAP4-2, KRTAP4-3, KRTAP4-4, KRTAP4-5, KRTAP4-6, KRTAP4-8, KRTAP4-9, KRTAP5-14P,
KRTAP5-5, KRTAP5-AS1, KRTAP9-1, KRTAP9-7, KRTAP9-8, KRTCAP2, KRTDAP, KSR1, KSR2, KTN1, KTN1-AS1, KU-MEL-3, KXD1, KY, KYAT1, KYAT3, L2HGDH, L3HYPDH, L3MBTL1, L3MBTL2, L3MBTL3, L3MBTL4, LACTB, LACTB2, LACTB2-AS1,
LAD1, LAMA1, LAMA2, LAMA3, LAMA4, LAMA5, LAMA5-AS1, LAMB1, LAMB2, LAMB3, LAMB4, LAMC1, LAMC3, LAMP1, LAMP2, LAMP5-AS1, LAMTOR1, LAMTOR2, LAMTOR3, LAMTOR4, LAMTOR5, LAMTOR5-AS1, LANCL1, LANCL2, LAP3,
LAPTM4A, LAPTM4B, LAPTM5, LARGE1, LARGE2, LARP1, LARP1B, LARP4, LARP4B, LARP4B-DT, LARP6, LARP7, LARP7P1, LARS1, LARS2, LAS1L, LASP1, LAT2, LATS1, LATS2, LAX1, LAYN, LBH, LBHD1, LBP,
LBR, LBX1-AS1, LBX2, LCA5, LCA5L, LCDR, LCIIAR, LCK, LCLAT1, LCMT1, LCN15, LCN2, LCN8, LCNL1, LCOR, LCORL, LCP1, LCP2, LCTL, LDAF1, LDAH, LDB1, LDB2, LDB3, LDC1P,
LDHA, LDHB, LDLR, LDLRAD3, LDLRAD4, LDLRAD4-AS1, LDLRAP1, LDOC1, LEAP2, LEF1, LEF1-AS1, LEFTY1, LEKR1, LEMD1, LEMD1-AS1, LEMD2, LEMD3, LENEP, LENG1, LENG8, LENG8-AS1, LENG9, LEO1, LEPROTL1, LETM1,
LETM2, LETMD1, LETR1, LFNG, LGALS1, LGALS2, LGALS3, LGALS3BP, LGALS8, LGALS8-AS1, LGALS9, LGALS9C, LGALSL, LGI1, LGI2, LGI4, LGMN, LGR4, LGR5, LGR6, LGSN, LHB, LHCGR, LHFPL2, LHFPL4,
LHFPL5, LHX1, LHX1-DT, LHX2, LHX2-AS1, LHX3, LHX4, LHX6, LHX8, LHX9, LIAS, LIAT1, LIF, LIF-AS1, LIF-AS2, LIFR, LIFR-AS1, LIG1, LIG4, LIMA1, LIMCH1, LIMD1, LIMD2, LIME1, LIMK1,
LIMK2, LIMS1, LIMS1-AS1, LIMS2, LIN28B, LIN28B-AS1, LIN37, LIN54, LIN7B, LIN9, LINC-PINT, LINC00051, LINC00052, LINC00112, LINC00113, LINC00160, LINC00161, LINC00163, LINC00165, LINC00184, LINC00229, LINC00237, LINC00240, LINC00242, LINC00297,
LINC00303, LINC00304, LINC00311, LINC00324, LINC00327, LINC00330, LINC00339, LINC00343, LINC00347, LINC00354, LINC00365, LINC00393, LINC00415, LINC00426, LINC00427, LINC00445, LINC00452, LINC00454, LINC00460, LINC00466, LINC00467, LINC00471, LINC00472, LINC00473, LINC00479
